Aspergillus fumigatus A1163: curated Gene Ontology annotations
Source: UniProt-GOA
Evidence codes: EXP inferred from experiment; IDA direct assay; IPI physical interaction; ISS sequence or structural similarity; TAS traceable author statement

cell septum (cellular component, GO:0030428)
- alcS (Protein alcS): located in, ISS

cytoplasm (cellular component, GO:0005737)
- iml2 (Inclusion body clearance protein iml2): located in, ISS
- hulA (Probable E3 ubiquitin-protein ligase hulA): located in, ISS

cytosol (cellular component, GO:0005829)
- ncs2 (Cytoplasmic tRNA 2-thiolation protein 2): located in, ISS

endoplasmic reticulum membrane (cellular component, GO:0005789)
- sec11 (Signal peptidase complex catalytic subunit sec11): located in, ISS

extracellular region (cellular component, GO:0005576)
- pgxB (Probable exopolygalacturonase B): located in, ISS
- AFUB_099910 (Probable cutinase 3): located in, ISS
- pgaB (Probable endopolygalacturonase B): located in, ISS
- pepA (Aspergillopepsin-1): located in, ISS
- plyA (Probable pectate lyase A): located in, ISS
- ecm14 (Inactive metallocarboxypeptidase ecm14): located in, ISS
- AFUB_025250 (Probable cutinase 1): located in, ISS
- AFUB_016610 (Probable endopolygalacturonase AFUB_016610): located in, ISS
- pgaX (Probable exopolygalacturonase X): located in, ISS
- pgaA (Probable endopolygalacturonase A): located in, ISS
- xlnC (Probable endo-1,4-beta-xylanase C): located in, ISS
- phiA (Cell wall protein phiA): located in, ISS
- pgxC (Probable exopolygalacturonase C): located in, ISS
- AFUB_071270 (Probable cutinase 2): located in, ISS
- xlnB (Probable endo-1,4-beta-xylanase B): located in, ISS
- galA (Probable arabinogalactan endo-beta-1,4-galactanase A): located in, ISS
- eglD (AA9 family lytic polysaccharide monooxygenase A): located in, ISS

mitochondrion (cellular component, GO:0005739)
- erg10A (Acetyl-CoA acetyltransferase erg10A, mitochondrial): located in, EXP PMID:32005728

molybdopterin synthase complex (cellular component, GO:1990140)
- cnxH (Molybdopterin synthase catalytic subunit): part of, ISS

nucleus (cellular component, GO:0005634)
- devR (Basic helix-loop-helix transcription factor devR): located in, EXP PMID:27393422
- rlmA (MADS-box transcription factor rlmA): located in, EXP PMID:27393422
- nctA (NCT transcriptional regulatory complex subunit A): located in, EXP PMID:31969561
- mtfA (C2H2 finger domain transcription factor mtfA): located in, EXP PMID:24728192
- hrmB (Hypoxia responsive morphology factor B): located in, ISS
- iml2: located in, ISS
- mpkB (Mitogen-activated protein kinase mpkB): located in, EXP PMID:30914505
- mpkA (Mitogen-activated protein kinase mpkA): located in, EXP PMID:21883519
- zfpA (C2H2-type transcription factor zfpA): located in, EXP PMID:37318356
- mpkC (Mitogen-activated protein kinase mpkC): located in, EXP PMID:26878695
- mph1 (ATP-dependent DNA helicase mph1): located in, ISS
- hrmC (Hypoxia responsive morphology factor C): located in, ISS
- sakA (Mitogen-activated protein kinase sakA): located in, EXP PMID:26878695
- hrmA (Hypoxia responsive morphology factor A): located in, EXP PMID:31548684
- rglT (Transcription factor rglT): located in, EXP PMID:32667960

vacuolar membrane (cellular component, GO:0005774)
- AFUB_006350 (Vacuolar membrane protease): located in, ISS

vacuole (cellular component, GO:0005773)
- ecm14: located in, ISS

2-methylcitrate synthase activity (molecular function, GO:0050440)
- mcsA (2-methylcitrate synthase, mitochondrial): enables, EXP PMID:17973657

3'-5' DNA helicase activity (molecular function, GO:0043138)
- mph1: enables, ISS

ATP hydrolysis activity (molecular function, GO:0016887)
- mph1: enables, ISS

acetyl-CoA C-acetyltransferase activity (molecular function, GO:0003985)
- erg10A: enables, EXP PMID:32005728

arabinogalactan endo-1,4-beta-galactosidase activity (molecular function, GO:0031218)
- galA: enables, ISS

citrate synthase activity (molecular function, GO:0036440)
- mcsA: enables, EXP PMID:17973657; enables, IDA PMID:31141475

cutinase activity (molecular function, GO:0050525)
- AFUB_099910: enables, ISS
- AFUB_025250: enables, ISS
- AFUB_071270: enables, ISS

cysteine-type deubiquitinase activity (molecular function, GO:0004843)
- creB (Probable ubiquitin carboxyl-terminal hydrolase creB): enables, ISS

endo-1,4-beta-xylanase activity (molecular function, GO:0031176)
- xlnC: enables, ISS
- xlnB: enables, ISS
- xlnA (Probable endo-1,4-beta-xylanase A): enables, ISS

feruloyl esterase activity (molecular function, GO:0030600)
- faeB-1 (Probable feruloyl esterase B-1): enables, ISS
- faeB-2 (Probable feruloyl esterase B-2): enables, ISS

glucan exo-1,3-beta-glucosidase activity (molecular function, GO:0004338)
- exgD (Probable glucan 1,3-beta-glucosidase D): enables, ISS
- exgA (Probable glucan 1,3-beta-glucosidase A): enables, ISS

identical protein binding (molecular function, GO:0042802)
- mcsA: enables, IPI with UniProtKB:B0YD89 PMID:31141475

iron-sulfur cluster binding (molecular function, GO:0051536)
- nar1 (Cytosolic Fe-S cluster assembly factor nar1): enables, ISS

mannosyl-oligosaccharide 1,2-alpha-mannosidase activity (molecular function, GO:0004571)
- mns1B (Probable mannosyl-oligosaccharide alpha-1,2-mannosidase 1B): enables, ISS

metallocarboxypeptidase activity (molecular function, GO:0004181)
- ecm14: NOT enables, ISS

molecular function activator activity (molecular function, GO:0140677)
- AFUB_075740 (glutathione transferase): enables, EXP PMID:33909314

molybdopterin synthase activity (molecular function, GO:0030366)
- cnxH: contributes to, ISS

pectate lyase activity (molecular function, GO:0030570)
- plyA: enables, ISS

pectin lyase activity (molecular function, GO:0047490)
- pelA (Probable pectin lyase A): enables, ISS
- pelE (Probable pectin lyase E): enables, ISS
- pelB (Probable pectin lyase B): enables, ISS

polygalacturonase activity (molecular function, GO:0004650)
- pgxB: enables, ISS
- pgaB: enables, ISS
- AFUB_016610: enables, ISS
- pgaX: enables, ISS
- pgaA: enables, ISS
- pgxC: enables, ISS

protoheme IX farnesyltransferase activity (molecular function, GO:0008495)
- AFUB_065450 (Protoheme IX farnesyltransferase, mitochondrial): enables, TAS PMID:27799210

rhamnogalacturonan alpha-L-rhamnopyranosyl-(1->4)-alpha-D-galactopyranosyluronide lyase activity (molecular function, GO:0046576)
- rhgB (Probable rhamnogalacturonase B): enables, ISS

signal peptidase activity (molecular function, GO:0009003)
- sec11: enables, ISS

ubiquitin-protein transferase activity (molecular function, GO:0004842)
- hulA: enables, ISS

L-lysine biosynthetic process (biological process, GO:0009085)
- AFUB_068270 (Alpha-aminoadipate reductase): involved in, TAS PMID:28720735

Mo-molybdopterin cofactor biosynthetic process (biological process, GO:0006777)
- cnxH: involved in, ISS

carbon catabolite repression of transcription (biological process, GO:0045013)
- creC (Probable catabolite repression protein creC): involved in, ISS
- creB: involved in, ISS

iron-sulfur cluster assembly (biological process, GO:0016226)
- nar1: involved in, ISS

pectin catabolic process (biological process, GO:0045490)
- pgxB: involved in, ISS
- pgaB: involved in, ISS
- plyA: involved in, ISS
- AFUB_016610: involved in, ISS
- pgaX: involved in, ISS
- pgaA: involved in, ISS
- rhgB: involved in, ISS
- pgxC: involved in, ISS
- pelA: involved in, ISS
- pelE: involved in, ISS
- pelB: involved in, ISS
- galA: involved in, ISS

positive regulation of DNA-templated transcription (biological process, GO:0045893)
- xlnR (Xylanolytic transcriptional activator xlnR): involved in, ISS

protein transport to vacuole involved in ubiquitin-dependent protein catabolic process via the multivesicular body sorting pathway (biological process, GO:0043328)
- hulA: involved in, ISS

protein ubiquitination (biological process, GO:0016567)
- hulA: involved in, ISS

regulation of protein ubiquitination (biological process, GO:0031396)
- creD (Probable HECT-type ubiquitin ligase-interacting protein creD): involved in, ISS

response to unfolded protein (biological process, GO:0006986)
- AFUB_021670 (Endoplasmic reticulum chaperone BiP): involved in, ISS PMID:9370263

tRNA thio-modification (biological process, GO:0034227)
- ncs2: involved in, ISS

tRNA wobble uridine modification (biological process, GO:0002098)
- ncs2: involved in, ISS

ubiquitin-dependent protein catabolic process (biological process, GO:0006511)
- creB: involved in, ISS

xylan catabolic process (biological process, GO:0045493)
- xlnR: involved in, ISS
- xlnC: involved in, ISS
- xlnB: involved in, ISS
- xlnA: involved in, ISS
